homologous chromosome pairing at meiosis
Saccharomyces cerevisiae S288C, Gene Ontology annotations

The meiotic cell cycle process where side by side pairing and physical juxtaposition of homologous chromosomes is created during meiotic prophase. Homologous chromosome pairing begins when the chromosome arms begin to pair from the clustered telomeres and ends when synaptonemal complex or linear element assembly is complete.

Identifier: GO:0007129
Parent terms: is a chromosome organization involved in meiotic cell cycle; part of homologous chromosome segregation
Child terms with annotated genes: synaptonemal complex assembly (18); chiasma assembly (1)
Aspect: biological process
Evidence codes: IBA biological aspect of ancestor; IDA direct assay; IEA electronic annotation; IGI genetic interaction; IMP mutant phenotype; NAS non-traceable author statement

Genes annotated directly (18):
- CSM4 (Csm4p): involved in, IMP PMID:21339478
- CST9 (SUMO ligase CST9): involved in, IMP PMID:10943844; IMP PMID:15805472; NAS PMID:18297071; IBA
- ECM11 (Ecm11p): involved in, NAS PMID:28746375
- GMC2 (Gmc2p): involved in, NAS PMID:28746375
- HFM1 (DNA helicase): involved in, IMP PMID:15805472
- HOP1 (Hop1p): involved in, IMP PMID:2107981; NAS PMID:28746375; IMP PMID:8207053; IEA
- HOP2 (Hop2p): involved in, IDA PMID:15249670; IMP PMID:9708739; IBA
- MND1 (Mnd1p): involved in, IDA PMID:15249670; IBA
- MPS3 (Mps3p): involved in, IGI with NDJ1 PMID:17495028; IMP PMID:17495028
- NDJ1 (Ndj1p): involved in, IGI with MPS3 PMID:17495028; IMP PMID:17495028; IDA PMID:9157883; IMP PMID:9157883
- PDS5 (sister chromatid cohesion factor PDS5): involved in, IMP PMID:19736318
- RAD50 (MRX complex DNA-binding subunit): involved in, IMP PMID:8207053
- RED1 (Red1p): involved in, NAS PMID:28746375
- SPO11 (DNA topoisomerase (ATP-hydrolyzing)): involved in, IMP PMID:8207053
- SPO16 (Spo16p): involved in, NAS PMID:18297071
- SPO22 (Spo22p): involved in, NAS PMID:18297071
- ZIP1 (Zip1p): involved in, IMP PMID:15805472; NAS PMID:28746375; IMP PMID:9611194
- ZIP2 (Zip2p): involved in, IMP PMID:15805472; NAS PMID:18297071

Complexes and other annotated entities (3):
- HOP2-MND1 recombination assembly factor complex: involved in, IDA PMID:15249670
- Synapsis initiation complex: involved in, NAS PMID:18297071
- Synaptonemal complex: involved in, NAS PMID:28746375

Further genes annotated to more specific terms (10):
HED1, AMA1, YCG1, REC8, SET1, YCS4, DMC1, CDC28, SMC3, MSH5
